Organism: Dictyostelium discoideum
Source: Gene Ontology annotations
Aspect: molecular function
Evidence codes: IBA biological aspect of ancestor; IDA direct assay; IEA electronic annotation

Genes annotated directly (2):
- glpV: enables, IDA PMID:3110159; IEA; IBA
- glpD: enables, IDA PMID:1310312; IDA PMID:3110159; IEA; IBA

GO term: glycogen phosphorylase activity
Catalysis of the reaction: glycogen + phosphate = maltodextrin + alpha-D-glucose 1-phosphate.
Identifier: GO:0008184
Parent terms: is a 1,4-alpha-oligoglucan phosphorylase activity
